# AC097721.2

Organism: Homo sapiens
Source: miEAA, NPInter precursor

microRNAs (2):
hsa-mir-30c-1 hsa-mir-448
